Organism: Homo sapiens
Source: Enrichr library DisGeNET
Set type: genes associated with a disease
Resource: https://www.disgenet.org

Genes (9):
POMGNT1, EXOSC3, POMT2, FKRP, LAMA1, CEP290, FKTN, B3GALNT2, DAG1

Set: Cerebellar cyst
